# proteasome accessory complex

Organism: Sus scrofa
Source: Gene Ontology annotations
Aspect: cellular component
Evidence codes: IEA electronic annotation; ISS sequence or structural similarity

A protein complex, that caps one or both ends of the proteasome core complex and regulates entry into, or exit from, the proteasome core complex.

Genes annotated directly (1):
- PSMC5 (proteasome 26S subunit, ATPase 5): part of, ISS; IEA

Genes annotated directly: part of, IEA (9):
PSMC1, PSMC4, PSMD1, PSMD11, PSMD14, PSMD2, PSMD3, PSMD4, PSMD8

Further genes annotated to more specific terms (14):
- PSMD6 (proteasome 26S subunit, non-ATPase 6)
- PSMC3 (proteasome 26S subunit, ATPase 3)
- PSMD5 (proteasome 26S subunit, non-ATPase 5)
- PSME1 (proteasome activator subunit 1)
- PSMD7 (proteasome 26S subunit, non-ATPase 7)
- SEM1 (SEM1, 26S proteasome complex subunit)
- PSMD13 (proteasome 26S subunit, non-ATPase 13)
- PSMD9 (proteasome 26S subunit, non-ATPase 9)
- PSME2 (proteasome activator subunit 2)
- PSME3 (proteasome activator subunit 3)
- PSMC2 (proteasome 26S subunit, ATPase 2)
- A0A8W4FGL5
- ADRM1 (ADRM1 26S proteasome ubiquitin receptor)
- PSMD10 (proteasome 26S subunit, non-ATPase 10)

Identifier: GO:0022624
Parent terms: is a protein-containing complex; part of proteasome complex; part of intracellular anatomical structure
Child terms with annotated genes: proteasome regulatory particle (21); proteasome activator complex (3)
